GO term: histone H3K4 methyltransferase activity
Species: Schizosaccharomyces pombe
Database: Gene Ontology annotations
Description: Catalysis of the reaction: S-adenosyl-L-methionine + histone H3 L-lysine (position 4) = S-adenosyl-L-homocysteine + histone H3 N6-methyl-L-lysine (position 4). This reaction is the addition of up to three methyl groups to the lysine residue at position 4 of the histone H3 protein.
Identifier: GO:0042800
Synonyms: histone H3 lysine 4-specific methyltransferase activity; histone H3K4 methylase activity; histone lysine N-methyltransferase activity (H3-K4 specific); histone methylase activity (H3-K4 specific); histone methyltransferase activity (H3-K4 specific); histone-H3K4 methyltransferase activity
Parent terms: is a protein-lysine N-methyltransferase activity; is a histone H3 methyltransferase activity
Child terms with annotated genes: histone H3K4 trimethyltransferase activity (1)
Aspect: molecular function
Evidence codes: IBA biological aspect of ancestor; IDA direct assay; IEA electronic annotation; IMP mutant phenotype; NAS non-traceable author statement

Genes annotated directly (1):
- set1 (histone H3-K4 methyltransferase Set1): enables, IMP PMID:12193658; IDA (has input hht1) PMID:12589755; IDA (has input hht3) PMID:12589755; IDA (has input hht2) PMID:12589755; 4 more

Complexes and other annotated entities (1):
- COMPASS complex: enables, NAS PMID:25356590
